Organism: Homo sapiens
Source: Harmonizome dataset GO Biological Process Annotations
Set type: biological process
Association: gene-biological process associations from curated gene annotations
Measurement: association by literature curation

Genes (11):
- ARRB2 (arrestin beta 2)
- HLA-E (major histocompatibility complex, class I, E)
- IL13 (interleukin 13)
- IL4 (interleukin 4)
- IL7R (interleukin 7 receptor)
- LILRB1 (leukocyte immunoglobulin like receptor B1)
- MICA (MHC class I polypeptide-related sequence A)
- PPP3CB (protein phosphatase 3 catalytic subunit beta)
- PTPRC (protein tyrosine phosphatase receptor type C)
- SERPINB4 (serpin family B member 4)
- SERPINB9 (serpin family B member 9)

Gene list: negative regulation of cell killing
Any process that stops, prevents, or reduces the frequency, rate or extent of cell killing. (Gene Ontology, GO_0031342)
Link: http://amigo.geneontology.org/amigo/term/GO:0031342
